Cell type: Migratory (or mature) dendritic cell(MDC), Liver
Species: Mus musculus
Database: CellMarker 2.0
Papers: XCR1 + type 1 conventional dendritic cells drive liver pathology in non-alcoholic steatohepatitis. Nature medicine 2021 (PMID 34017133)
Tissue: Liver
Condition: normal

Marker genes (6):
- Ccr7 (C-C motif chemokine receptor 7): experiment (PMID 34017133)
- Cd40 (CD40 antigen): experiment (PMID 34017133)
- Cd83 (CD83 antigen): experiment (PMID 34017133)
- Cd86 (CD86 antigen): experiment (PMID 34017133)
- Tmem123 (transmembrane protein 123): experiment (PMID 34017133)
- Tspan3 (tetraspanin 3): experiment (PMID 34017133)
